Set: Palmitic acid
Species: Homo sapiens
Database: Harmonizome dataset MW Enzyme Metabolite Associations
Description: A straight-chain, sixteen-carbon, saturated long-chain fatty acid. (Chemical Entities of Biological Interest Ontology, CHEBI_15756)
Link: https://www.kegg.jp/entry/C00249
Set type: metabolite
Association: protein-metabolite associations from low-throughput or high-throughput metabolomics studies
Measurement: association by data aggregation

Genes (8):
- PNPLA4 (patatin like domain 4, phospholipase and triacylglycerol lipase)
- PPT1 (palmitoyl-protein thioesterase 1)
- FASN (fatty acid synthase)
- ACSL1 (acyl-CoA synthetase long chain family member 1)
- ACSL3 (acyl-CoA synthetase long chain family member 3)
- ACSL5 (acyl-CoA synthetase long chain family member 5)
- ACSL6 (acyl-CoA synthetase long chain family member 6)
- ACSL4 (acyl-CoA synthetase long chain family member 4)
